MP_ABNORMAL_MUSCLE_RELAXATION
Mus musculus, MSigDB 2026.2.Mm, Mammalian Phenotype Ontology

altered ability of the muscle to lengthen following contractions

Exact source: MP:0004036

Members (63):
- Smarcd3 (SWI/SNF related BAF chromatin remodeling complex subunit D3)
- Tnnc1 (troponin C, cardiac/slow skeletal)
- Nebl (nebulette)
- Slc8a1 (solute carrier family 8 (sodium/calcium exchanger), member 1)
- Myh6 (myosin, heavy polypeptide 6, cardiac muscle, alpha)
- Mybpc2 (myosin binding protein C, fast-type)
- Glrx3 (glutaredoxin 3)
- Nos3 (nitric oxide synthase 3, endothelial cell)
- Cfh (complement component factor h)
- Npr2 (natriuretic peptide receptor 2)
- Idua (iduronidase, alpha-L)
- Srl (sarcalumenin)
- Atp2a3 (ATPase, Ca++ transporting, ubiquitous)
- Clcn1 (chloride channel, voltage-sensitive 1)
- Kcnma1 (potassium large conductance calcium-activated channel, subfamily M, alpha member 1)
- Mylk (myosin, light polypeptide kinase)
- Prkg1 (protein kinase, cGMP-dependent, type I)
- Limch1 (LIM and calponin homology domains 1)
- Gpld1 (glycosylphosphatidylinositol specific phospholipase D1)
- Strit1 (small transmembrane regulator of ion transport 1)
- Des (desmin)
- Pkn1 (protein kinase N1)
- Ddr2 (discoidin domain receptor family, member 2)
- Casq1 (calsequestrin 1)
- Apoe (apolipoprotein E)
- Hmox2 (heme oxygenase 2)
- Dnm1l (dynamin 1-like)
- Hprt1 (hypoxanthine phosphoribosyltransferase 1)
- Mybpc3 (myosin binding protein C, cardiac)
- Kbtbd13 (kelch repeat and BTB (POZ) domain containing 13)
- Tnnt1 (troponin T1, skeletal, slow)
- Scn4a (sodium channel, voltage-gated, type IV, alpha)
- Orai1 (ORAI calcium release-activated calcium modulator 1)
- Atp2a2 (ATPase, Ca++ transporting, cardiac muscle, slow twitch 2)
- Rxrg (retinoid X receptor gamma)
- Scn8a (sodium channel, voltage-gated, type VIII, alpha)
- Tardbp (TAR DNA binding protein)
- Hrc (histidine rich calcium binding protein)
- Pln (phospholamban)
- Stim1 (stromal interaction molecule 1)
- Mypn (myopalladin)
- Olr1 (oxidized low density lipoprotein (lectin-like) receptor 1)
- Pik3cg (phosphatidylinositol-4,5-bisphosphate 3-kinase catalytic subunit gamma)
- Atp2a1 (ATPase, Ca++ transporting, cardiac muscle, fast twitch 1)
- Mtmr14 (myotubularin related protein 14)
- Micu2 (mitochondrial calcium uptake 2)
- Itgb3 (integrin beta 3)
- Dmd (dystrophin, muscular dystrophy)
- Fgf2 (fibroblast growth factor 2)
- Terc (telomerase RNA component)
- Nos1 (nitric oxide synthase 1, neuronal)
- Ryr1 (ryanodine receptor 1, skeletal muscle)
- Irag1 (inositol 1,4,5-triphosphate receptor associated 1)
- Mbnl2 (muscleblind like splicing factor 2)
- Ar (androgen receptor)
- Kcnj11 (potassium inwardly rectifying channel, subfamily J, member 11)
- Timp3 (tissue inhibitor of metalloproteinase 3)
- Dusp8 (dual specificity phosphatase 8)
- Col19a1 (collagen, type XIX, alpha 1)
- Kcne4 (potassium voltage-gated channel, Isk-related subfamily, gene 4)
- Ndufs6 (NADH:ubiquinone oxidoreductase core subunit S6)
- Csrp3 (cysteine and glycine-rich protein 3)
- Vegfa (vascular endothelial growth factor A)
